# CDC19

Organism: Saccharomyces cerevisiae
Source: Enrichr library PPI Hub Proteins
Set type: proteins that physically interact with the named protein or belong to its complex
Resource: http://amp.pharm.mssm.edu/X2K

Genes (183):
AAP1 ABP140 ACS2 AHA1 APA1 APE2 APJ1 APL4 ARD1 ARO1 ARP4 ART5 ASP1 ASR1 ATG3 ATP2 BCH1 BRE5 BUB2 CCT2 CCT8 CDC16 COG4 COG8 COQ4
CRM1 CRZ1 CWC23 CYC3 DBF2 DBP6 DBP8 DED81 DEF1 DIM1 DLD1 DLS1 DOS2 DSN1 DUG3 ECM10 ERG12 FAL1 FAR11 FCP1 FDC1 FIP1 FUR1 GCD7 GCN3
GDH1 GDH2 GGC1 GND1 GRX4 GSH1 HAL9 HCH1 HIS4 HSC82 HSP26 HSP82 IBA57 IDH2 IDP1 IES3 ILV2 ILV3 ISU2 IXR1 JSN1 KAP122 KGD2 KGD4 LAT1
LPD1 LSB5 LSP1 MAE1 MCM4 MCM6 MCR1 MCT1 MDH1 MDS3 MED2 MET18 MPA43 MRPL22 MRPS35 MSH2 MSH3 MSN2 MSN5 MTR10 NAB6 NAM9 NAN1 NBP35 NCE102
NHP6A NIF3 NIP1 NIP7 NMD4 NMD5 NOG2 NOP13 NOP6 NOT5 NPL6 NTE1 NUP188 NUP2 PAH1 PDB1 PFD1 PHO91 PIN4 PIR1 POB3 PSA1 PSE1 PUF2 PUF4
PXL1 PYK2 RAD3 RAM1 RGR1 RIX7 RNT1 RPA2 RPA34 RPO26 RRP5 RRP6 RSC58 SAM1 SAP155 SAP185 SEC15 SEC2 SEC53 SEC63 SGN1 SIL1 SIR2 SIW14 SKI2
SKN7 SKS1 SLC1 SMC3 SMI1 SPT5 SSA1 SSA2 SSB1 SSB2 SSE1 SSK1 STE5 STI1 SUP45 SVL3 SWI3 SXM1 THP2 TIF35 TTI2 TUF1 UBA1 UBP1 UBP3
URA7 UTP23 UTP6 VHR1 VID24 YCP4 YDJ1 YHB1
